Organism: Homo sapiens
Source: Enrichr library Tissue Protein Expression from ProteomicsDB
Set type: proteins with high abundance in a cell line or tissue by mass spectrometry
Resource: https://www.proteomicsdb.org/

Genes (301):
HROB, SSX8P, ZMYND15, GABRA3, KIF4B, CNIH3, MCMDC2, ZNF567, IGSF22, FAR2, TTBK1, CKAP2L, DENND1B, PEX2, ZNF331, KLHL15, RGS1, ID2, HTR7, ZBTB10, TRAF3, SPATA8, GBP3, USH1G, COL6A5,
PILRB, PCDHGA4, ARL14, SH2D7, DSCAML1, ZNF585B, SBK1, TERB2, CCDC112, DCDC2C, MINDY4, OTUB2, ARMH1, OR51A7, KCNJ11, MYOD1, COL13A1, MARCHF2, MSANTD2, TROAP, BEST1, GJA3, PCDHB14, ONECUT1, MCOLN1,
NXPH4, MAST1, RNF39, SERPINA11, TIPARP, NFKBIZ, SLC45A4, C5orf58, FGFBP3, CLEC1B, NR1D1, CBLN1, PCDHGA5, RIPOR2, EPSTI1, RXFP2, ADGRF5, ATOH7, SPMAP2, HEXIM2, OR14K1, SPSB1, POLI, KRT26, LRRIQ1,
VN1R5, GARNL3, TYW3, ZNF563, DDX11, PDCD1LG2, AIM2, SLA, CACNA1A, RBM48, PGPEP1L, UBXN8, ZBED5, UBE3D, SLC29A4, PHF13, SPATC1, OR1B1, WSB1, SAMD3, WDR5B, ATF3, GMNN, ZNF133, ZNF430,
CCDC13, HSF2, UBOX5, TMTC1, CIB2, FCGR1A, FAM47B, P2RX7, OR4C15, VRTN, PPP1R42, RASSF1, OR2T11, KLHDC8A, ATP8B4, ARMC7, UBQLNL, DENND2A, SLC22A12, PLPPR3, ABCA10, MAGEF1, H1-8, SEC11B, SKA2,
CFAP20DC, LRRC63, OR52Z1, VWA5B1, PGS1, FBXL22, ADRB2, CHIA, BMP5, CTDSP2, EGLN3, ENOX1, CAPN10, ABHD8, FERRY3, UCN, GCNT1, PRDM10, RTL1, OR5AC2, ASB1, SCMH1, CXCR3, KLHL26, FANK1,
PPFIA4, EVC2, GOLT1A, PWWP3B, ENC1, DNAJC9-AS1, PTCH1, TRPC4, CACNA2D3, GNG13, CTC1, DNAJC4, QRICH2, ABCD2, METTL25B, APBA3, LYSMD1, AR, TMEM200B, OR6C68, SLC16A10, KCNJ15, TMEM74, BICDL2, ZBTB37,
INSIG1, HES3, CEP57, LGR5, TCL1A, FAM110B, WDR86, LINC00597, WEE2, TRIM45, SNAI2, ZCCHC12, PDE4A, RUNX2, ANKRD13D, ASNSD1, GDF11, ABCC10, HES4, TNNT1, TM4SF18, BTG1, DYRK3, REN, JARID2,
ASB3, PABPC3, ANKRD20A4P, ANGPTL3, E2F7, NTRK3, RFX6, KCNF1, FAM167B, GUCY2F, JRKL, FBXO41, VSIG10L, CYLC1, CDCA3, FUZ, SPATA24, ZC3H11D, GRM7, KDM4E, JAKMIP2, TMEM116, ZNF165, EFCAB7, KLHL2,
ABHD1, CEACAM20, COX10, CRH, DNAJC18, RAB11FIP4, ADAMTS15, PAQR4, GUCY1B2, C9orf85, ACSM4, HAPLN2, PNMA3, CCDC3, C5orf63, EMID1, NKPD1, PLB1, SLITRK3, N4BP2L2, FNDC11, OR6T1, PPP1R36, ZNF20, CXCL1,
SHOX2, ZNF85, CC2D2A, BIRC2, PNLIPRP1, NAB1, USP41P, NR4A3, PPP2R3C, GJB2, TCTN1, ZBED3, KCNQ5, NOTCH4, RNF168, B3GAT2, PCDHB7, TTBK2, POU3F1, SEC16B, PIGP, CFTR, LGALS13, BTBD1, RRAGB,
SLC32A1, PCDHA11, PLCZ1, CRB1, PCDH18, ANKRD34C, KCNC1, ATF6, B9D2, FIGNL2, ACHE, ENTHD1, SLC5A12, CIITA, TREH, EFHC2, FER1L6-AS1, SYDE1, GPR162, ZFR2, ZNF26, KIAA1614, ASCL4, RCAN2, ZNF594,
LINC02817

Gene list: MDA-MB-231 cell
